Set: granuloma formation
Species: Homo sapiens
Database: Harmonizome dataset GO Biological Process Annotations 2015
Description: The formation of nodular inflammatory lesions, usually small or granular, firm, persistent, well-structured, and containing compactly grouped T lymphocytes and modified phagocytes such as epithelioid cells, giant cells, and other macrophages. Granuloma formation represents a chronic inflammatory response initiated by various infectious and noninfectious agents. The center of a granuloma consists of fused macrophages, which can become necrotic. (Gene Ontology, GO_0002432)
Link: http://amigo.geneontology.org/amigo/term/GO:0002432
Set type: biological process

Genes (1):
UNC13D
